Zfp36l2
Mus musculus, miEAA, miRTarBase mature

microRNAs (2):
- mmu-miR-9-5p
- mmu-miR-758-3p
